Organism: Homo sapiens
Source: Enrichr library Rare Diseases GeneRIF Gene Lists
Set type: genes associated with a disease
Resource: https://www.ncbi.nlm.nih.gov/gene/about-generif

Genes (85):
PTEN, MTNR1B, COL10A1, AANAT, ESR1, SOCS3, SIRT1, PALM2AKAP2, RUNX2, FGF2, HTR1A, TNFSF11, POSTN, KRT8, CALM1, IL6, MTNR1A, MEIS1, MIR221, LBX1, LEP, GPER1, ACE, TNFRSF11B, ATP2A2,
IL17RC, CHL1, ACP5, MID1IP1, VANGL1, DSCAM, GPR50, HTRA1, IGF1, VDR, GAL3ST4, NALCN, NTF3, RORA, ATP2A3, FASLG, GHR, GH1, LOXL2, FBN3, HTR1B, SHOX, TGFB1, ADGRG6, FBN1,
TPH1, MIR4300, LCT, IGF1R, TIMP2, LAPTM4B, TNFRSF11A, BMP4, ATP2B4, LOXL4, MAGI1, DPP9, BNC2, LOXL1, LOX, ESR2, THRSP, PELP1, LEPR, MMP9, MMP3, GC, MATN1, PAX1, FBN2,
PRKCE, AKT1, COL2A1, TNIK, MIR21, SH3GL1, LOXL3, CNTNAP2, MAPK7, ACTN3

Set: Idiopathic adolescent scoliosis
